# GSK1307810A

Organism: Homo sapiens
Source: Probes & Drugs

Targets (16):
- AKT1 (AKT serine/threonine kinase 1): biochemical pActivity 8.1
- CDC42BPA (CDC42 binding protein kinase alpha): inhibitor; biochemical pActivity 6.64
- CDC42BPB (CDC42 binding protein kinase beta): inhibitor; biochemical pActivity 7.52
- CDC42BPG (CDC42 binding protein kinase gamma): inhibitor; biochemical pActivity 7.76
- LATS1 (large tumor suppressor kinase 1): inhibitor; biochemical pActivity 5.96
- PKN1 (protein kinase N1): inhibitor; biochemical pActivity 6.01
- PKN2 (protein kinase N2): inhibitor; biochemical pActivity 5.85
- PRKACA (protein kinase cAMP-activated catalytic subunit alpha): inhibitor; biochemical pActivity 7.22
- PRKACB (protein kinase cAMP-activated catalytic subunit beta): inhibitor; biochemical pActivity 6.81
- PRKCA (protein kinase C alpha): inhibitor; biochemical pActivity 5.68
- PRKCD (protein kinase C delta): inhibitor; biochemical pActivity 5.88
- PRKG1 (protein kinase cGMP-dependent 1): inhibitor; biochemical pActivity 6.61
- PRKX (protein kinase cAMP-dependent X-linked catalytic subunit): inhibitor; biochemical pActivity 6.44
- ROCK1 (Rho associated coiled-coil containing protein kinase 1): inhibitor; biochemical pActivity 7.38
- ROCK2 (Rho associated coiled-coil containing protein kinase 2): inhibitor; biochemical pActivity 7.44
- TP53RK (TP53 regulating kinase): inhibitor; biochemical pActivity 5.69
